BAD-BCL-2 complex
Rattus norvegicus, Gene Ontology annotations

A heterodimeric protein complex consisting of BAD and BCL-2, members of the Bcl-2 family of anti- and proapoptotic regulators.

Identifier: GO:0097138
Parent terms: is a Bcl-2 family protein complex
Aspect: cellular component
Evidence codes: IBA biological aspect of ancestor; ISO sequence orthology

Genes annotated directly (2):
- Bad (BCL2-associated agonist of cell death): part of, IBA; ISO
- Bcl2 (BCL2, apoptosis regulator): part of, ISO
